Organism: Homo sapiens
Source: Harmonizome dataset TargetScan Predicted Conserved microRNA Targets
Set type: microRNA
Association: target gene-microRNA associations predicted using conserved miRNA seed sequences
Measurement: association by computational motif search

Genes (51):
ARHGAP24, ZNF791, ARHGAP32, PATL1, NFATC2IP, TGFB2, F13A1, SIRPA, C1orf21, DUSP4, TANC2, SLC22A23, SYNGAP1, RNF144A, TMEM181, CAMTA1, INPP5K, NONO, FNDC5, RBM8A, GNB3, POLR2F, USP31, FLNC, GSPT1,
MAF, NSD1, TAL1, MARK2, PPP2R5D, KAT7, SOBP, HMGA1, SZRD1, PPP1R9B, TRIM28, NPAS4, CMTR1, CYBRD1, GRIK3, PRR14L, MARK1, CLIP3, TRAF3, ZIC1, IGLON5, SELENON, STK4, DLG2, ANKRD40,
PDLIM5

Set: hsa-miR-3675-5p
Link: http://www.targetscan.org/cgi-bin/targetscan/vert_70/targetscan.cgi?mirg=hsa-miR-3675-5p
